Gene set: ROSUVASTATIN
Species: Homo sapiens
Database: Harmonizome dataset DGIdb Drug Targets 2026
Link: https://dgidb.org/results?searchType=drug&searchTerms=ROSUVASTATIN
Set type: drug
Association: protein-drug associations by data aggregation and curation
Measurement: association by data aggregation

Genes (26):
KIF6, FOXA3, USP24, SCAP, SCARB1, HNF1A, LPA, CRP, APOA5, FMO3, ABCA1, SLC10A1, ABCB11, CETP, TPMT, HMGCR, HNF4A, NAT2, LPL, ABCC2, CACNA1S, LDLR, HLA-DRB1, RXRA, SLCO1B1,
CYP3A4
